Organism: Mus musculus
Source: Gene Ontology annotations
Aspect: molecular function
Evidence codes: IBA biological aspect of ancestor; IEA electronic annotation; ISO sequence orthology

Genes annotated directly (1):
- Gja5 (gap junction protein, alpha 5): enables, IBA; IEA; ISO

GO term: gap junction channel activity involved in atrial cardiac muscle cell-AV node cell electrical coupling
A wide pore channel activity that enables a direct cytoplasmic connection from an atrial cardiomyocyte to an AV node cell. The gap junction passes electrical signals between the cells contributing to cardiac conduction.
Identifier: GO:0086076
Synonyms: gap junction channel activity involved in atrial cardiomyocyte-atrioventricular node cell electrical coupling
Parent terms: is a gap junction channel activity involved in cardiac conduction electrical coupling
